# HP_HYPERPROSTAGLANDINURIA

Organism: Homo sapiens
Source: MSigDB 2026.2.Hs, Human Phenotype Ontology

Hyperprostaglandinuria. An increased concentration of prostaglandin in the urine. [https://orcid.org/0000-0002-0736-9199]

Members (7):
SLCO2A1, RRAGD, KCNJ1, BSND, CLCNKA, CLCNKB, SLC12A1

Exact source: HP:0003527
